Unswitched Memory B cell - Thoracic Thymus
Homo sapiens, Enrichr library HuBMAP ASCTplusB augmented 2022

Set type: marker genes of a cell type
Resource: https://hubmapconsortium.github.io/ccf-asct-reporter/

Genes (103):
ADAM28, ADAM8, ADGRG5, AIM2, BANK1, BLNK, BST2, C1orf162, CCL22, CCR6, CD19, CD22, CD74, CD79A, CD79B, CD83, CIITA, CLEC17A, CLECL1, CLNK, COL19A1, CRIP1, CTSH, CTSS, CYBB,
DOK3, ELL3, ENTPD1, FBXO6, FCGR2B, FCRL1, FCRL2, FCRL5, FGD2, GAPT, GBGT1, GCNT2, GPR183, HLA-DMA, HLA-DMB, HLA-DOA, HLA-DOB, HLA-DPA1, HLA-DPB1, HLA-DQA1, HLA-DQB1, HLA-DRA, HLA-DRB1, HLA-DRB3, HOPX,
HSH2D, HVCN1, ICOSLG, IFI30, IFI44L, IFI6, IFIT1, IFNLR1, IGFLR1, IGHA1, IGHD, IGHV3-74, IGKC, IRF7, LAT2, LILRB1, LY86, LYL1, LYN, MACROD2, MARCHF1, MCOLN2, MEI1, MOB3B, MS4A1,
MS4A7, NAPSB, NCF1, NCF1B, NCF1C, NCF2, PHACTR1, PTAFR, PTPRO, RASGRP3, RNASE6, SIGLEC10, SLC12A3, SLC7A7, SNX22, SNX29P2, SPIB, TCF4, TCL1A, TLR1, TLR10, TLR6, TNFRSF13B (general memory B), TNFRSF13C, TYMP,
ZBP1, ZC3H12D, ZNF860
